Structure: oocyte of primary follicle
Species: Mus musculus
Database: Alliance of Genome Resources curated wild-type expression
Identifier: EMAPA:29065
Parent terms: is a primary oocyte; part of ovary primary follicle
Aspect: anatomical structure

Genes expressed here (39):
- Tnc (tenascin C): (TS28, RNA in situ)
- Ccm2 (cerebral cavernous malformation 2): (TS28, immunohistochemistry) PMID:26386873
- Figla (folliculogenesis specific basic helix-loop-helix): (TS28, RNA in situ) PMID:11731253
- Smchd1 (SMC hinge domain containing 1): (TS28, immunohistochemistry) PMID:33186096
- Hnrnpm (heterogeneous nuclear ribonucleoprotein M): (TS28, immunohistochemistry) PMID:41680151
- Rab23 (RAB23, member RAS oncogene family): (TS28, RNA in situ) PMID:19539053
- Tbp (TATA box binding protein): (TS28, immunohistochemistry) PMID:17641088
- Bcas2 (BCAS2 pre-mRNA processing factor): (TS28, immunohistochemistry) PMID:41680151
- Lhx8 (LIM homeobox protein 8): (TS28, immunohistochemistry) PMID:21079677
- Stat3 (signal transducer and activator of transcription 3): (TS28, immunohistochemistry) PMID:15749075
- Nlrp4c (NLR family, pyrin domain containing 4C): (TS28, RNA in situ) PMID:15590904
- Tbx4 (T-box 4): (TS28, RNA in situ) PMID:22223620
- Hoxd1 (homeobox D1): (TS28, RNA in situ) PMID:11731253
- Prdx2 (peroxiredoxin 2): (TS28, immunohistochemistry) PMID:19899112
- Lamb1 (laminin B1): (TS28, RNA in situ)
- Stc1 (stanniocalcin 1): (TS28, immunohistochemistry) PMID:9794484
- Chtf18 (CTF18, chromosome transmission fidelity factor 18): (TS28, immunohistochemistry) PMID:18250106
- Nr5a2 (nuclear receptor subfamily 5, group A, member 2): (TS27, RNA in situ) PMID:16003771; (TS28, RNA in situ) PMID:16003771
- Pard6a (par-6 family cell polarity regulator alpha): (TS27, immunohistochemistry) PMID:19809506; (TS28, immunohistochemistry) PMID:19809506
- Marf1 (meiosis regulator and mRNA stability 1): (TS28, RT-PCR) PMID:23090997; (TS28, western) PMID:23090997
- Nr6a1 (nuclear receptor subfamily 6, group A, member 1): (TS28, immunohistochemistry) PMID:12493724; (TS28, knock-in reporter) PMID:19164181
- Tbpl2 (TATA box binding protein like 2): (TS28, immunohistochemistry) PMID:17641088
- Usp16 (ubiquitin specific peptidase 16): (TS28, immunohistochemistry) PMID:35640597
- Tgfbr3 (transforming growth factor, beta receptor III): (TS28, immunohistochemistry) PMID:18236212
- Npm2 (nucleophosmin/nucleoplasmin 2): (TS28, RNA in situ) PMID:12714744
- Yap1 (yes-associated protein 1): (TS28, immunohistochemistry) PMID:26985001
- Nlrp5 (NLR family, pyrin domain containing 5): (TS28, RNA in situ) PMID:15590904
- Nlrp14 (NLR family, pyrin domain containing 14): (TS28, immunohistochemistry) PMID:15590904; (TS28, RNA in situ) PMID:15590904
- Elavl2 (ELAV like RNA binding protein 2): (TS28, RNA in situ) PMID:19539053
- Folr1 (folate receptor alpha): (TS28, immunohistochemistry) PMID:29034232
- Ddx4 (DEAD box helicase 4): (TS28, immunohistochemistry) PMID:28818995
- Ncoa2 (nuclear receptor coactivator 2): (TS28, RNA in situ) PMID:19539053
- Sycp2l (synaptonemal complex protein 2-like): (TS28, immunohistochemistry) PMID:26362258
- Gtsf1 (gametocyte specific factor 1): (TS28, RNA in situ) PMID:17919994
- Nlrp9b (NLR family, pyrin domain containing 9B): (TS28, immunohistochemistry) PMID:32399794
- Npm3 (nucleoplasmin 3): (TS28, RNA in situ) PMID:12714744
- Npm1 (nucleophosmin 1): (TS28, RNA in situ) PMID:12714744
- Rpusd4 (RNA pseudouridylate synthase domain containing 4): (TS28, RNA in situ)
- Ric8a (RIC8 guanine nucleotide exchange factor A): (TS28, immunohistochemistry) PMID:26062014
